# skin

Organism: Mus musculus
Source: TISSUES (Jensen lab), knowledge channel; confidence from 1 to 5
Aspect: BrendaTissueOBO

The integument of an animal (as a fur-bearing mammal or a bird) separated from the body usually with its hair or feathers.

Genes annotated directly: confidence 4, UniProtKB-RC (42):
4833439L19Rik, Aebp2, Bltp1, Cers3, Chia1, Chst15, Csgalnact1, Deaf1, Dsg1b, Dsg1c, Dsg4, Edaradd, Efcab14, Fam111a, Fto, Gjb4, Gprc5d, Igfl3, Il18bp, Il20, Irak2, Krt17, Krtap8-1, Mc1r, Ncaph2,
Ovol1, Pde12, Pex26, Rhot1, Rnf41, Scel, Snx30, Stimate, Susd2, Sybu, Tmem184b, Txndc9, Ubap1, Ube2v2, Vav3, Vsig8, Yars1

Further genes annotated to more specific terms (35):
Hdhd2, Csnk1g3, Cry1, Gtpbp1, Ly6g6c, Rnf216, Cflar, Ssr2, Plbd1, Alox8, Ccdc80, Ctsa, Lamp1, Pdcd11, Ctsl, Psapl1, Dsc1, Ecm1, Gltp, Padi1, Ggh, Krt6a, Melk, Got2, Ly6i,
Fabp5, Padi3, Cit, Prkch, Padi4, Tpp1, Ctsd, Gba1, Dsc3, Mitf

Identifier: BTO:0001253
Parent terms: is a integument
Child terms with annotated genes: epidermis (36); skin fibroblast (1)
